# PMC3071979__F2

Organism: Homo sapiens
Source: Harmonizome dataset PFOCR Pathway Figure Associations 2024
Set type: pathway
Association: protein-pathway associations extracted from figures in published literature
Measurement: association by literature curation

Inhibition of NFKB signaling retards eosinophilic dermatitis in SHARPIN-deficient mice (Pathway Figure Optical Character Recognition, )

Genes (20):
APP, HDAC2, RELA, BMP4, LTA, LCK, MYD88, SI, TAB1, CD46, HDAC1, BMP2, TIRAP, EGF, PLCG2, LPP, ZAP70, TRAF2, INA, UBE2V1

Study: PMC3071979
Link: https://pfocr.wikipathways.org/figures/PMC3071979__F2.html
